# THAP6 (THAP domain containing 6)

Organism: Homo sapiens
Source: ChEA3 tissue library, lymphatic
Content: genes co-expressed with the factor in samples of this tissue

Co-expressed genes (300):
ADGRD2 VENTXP4 AGO3 PDE11A PCBD2 ZNF445 ZNF562 TMEM105 NPAP1 KLHL33 ZNF483 RP11-15G8.1 CYP1A2 FNBP1P1 ZNF681 RP11-111M22.2 CNBD2 ZNF665 CTD-3006G17.2 ABHD1 DELEC1 GLIPR1L2 CYP3A43 RP11-169L17.3 ZNF724
ZNF99 OPRD1 RP5-961K14.2 ALKBH4 PCDHB1 SLC52A1 ZNF429 HOOK3 KIAA1958 RBM23 AP1S3 SYNRG RPL32P3 CREG2 GK5 PTGES3L PSEN1 ZNF430 NOTO RP11-34P1.1 MTCO1P25 ZNF8 KCTD18 RP5-1000K24.2 SLC12A6
FCAR GYG2P1 RP11-386I23.1 CATSPERG TSPAN19 RP4-701O16.5 USF3 CBL UBE3D OLA1P2 WDR41 ZNF556 AC083899.1 TSGA10 RP11-266L9.1 SEC14L6 CLCN3P1 AC136289.1 AP003068.18 NCMAP AC110926.4 AC017081.1 AC017081.3 THAP5 HYKK
ZNF557 CCDC77 L2HGDH C8orf34 C2orf81 ZNF92 PLEKHD1 AC004980.10 RLIMP1 TNRC6B ZIM3 SLC9A4 ZC3H8 HNRNPA3P15 AC092933.4 RP11-820K3.3 RP11-188C12.2 MAGEB10 GDAP2 ELOCP33 SLC14A2 PHC3 AP4S1 ZNF620 TNPO1P1
SC22CB-1E7.1 NPFFR1 TRIM4 SLC5A5 PIGP INTS6 BCL2L14 ZNF652 KDM7A TMPPE FOXL2NB CABP4 RBM43 SLC60A1 PRSS40A RP11-274B21.1 ATP5MGL MAGEA10 AKAP9 CTD-2370N5.3 AL023806.1 ZNF79 PABIR3 FBXL18 TDRD12
CA6 ZNF292 NUCLEOLINP1 ZNF607 IZUMO2 BNIP3P28 DUSP28 FOXI3 ZCCHC7 TERB2 ZNF284 RP11-428G5.7 MEGF11 RP11-153M7.3 GCSAML ZNF280C ZBTB6 CEACAM22P LRRC74B ZNF527 RP11-30L15.4 CYB5R4 LRRC57 RPS15AP10 USP9YP3
YWHAQP5 ASPA KMT2E CNOT4 ECT2L RNFT2 RAB3IP LRRTM4 TATDN3 CNDP1 ASB14 NANOGNB ZRANB3 GSG1 PGBD4 UNGP1 ZNF843 LHFPL5 ZNF416 BICRAL BEST1 RRP8 AFG1L CLDN20 NDUFAF6
SHOC2 XRN1 CDH18 PANO1 YAF2 CRX AGBL1 RP5-1198O20.5 ZIK1 CH17-60O17.11 IGHVII-44-2D PCDHA4 FAM221B USP37 CCDC62 KLC3 NLRP12 SBNO1 GGNBP1 PNLIPP1 RP1-37M3.8 TMEM17 OR7A17 ASXL2 METTL22
IGFL2 ZNF708 AC074141.3 NSD3 GTPBP8 ZG16 CFAP74 IGHVII-20-3 ADCY2 RC3H1 FBXL20 XPNPEP3 TMPRSS11BNL EFCAB5 RNF223 AMD1P4 ZBTB24 VNN3P MGAT4EP AC074019.2 SHOC1 ODAPH RP11-307A17.2 NSD1 OR7E94P
STK31 BCL2L15 SRSF12 TAMM41 PSMD10P1 ZBTB21 RP11-597D13.7 MINAR2 RP11-383F6.1 AL356289.1 RP11-386M24.4 AC063976.7 TMEM236 FTLP10 ATP1A4 KIF6 CRLF2 EYS SLC18A1 RP1L1 FAM117B SSH2 AL645728.1 CYP4F8 ZNF326
PARD6B TMEM41B RP11-457M11.6 CTD-2623N2.3 C4orf36 RP11-229P13.2 POU5F2 GOSR1 CD84 RP11-390M11.1 BLTP3B RGS17P1 NIM1K ZNF157 ZNF33B RNF222 FRMPD1 RUBCN KCNV1 RPL3L AGBL4 CRLF3 SUPT3H RP11-401N16.2 PIAS1
RBMY2FP NDUFB8P2 ZIK1P1 BLOC1S3 PDCD6IPP2 ZBTB44 RPS20P15 KCNA7 KCTD19 DPPA3 GSTT4 RP11-294O2.1 RP3-437C15.1 RP11-77H9.1 ZNF808 MDS2 AF111168.1 MAS1 PTH2R NEK5 HINFP RPL23AP35 SAG AL049794.1 RPL7AP10
